Gene list: UMOD
Species: Homo sapiens
Database: Harmonizome dataset Pathway Commons Protein-Protein Interactions
Description: uromodulin. The protein encoded by this gene is the most abundant protein in mammalian urine under physiological conditions. Its excretion in urine follows proteolytic cleavage of the ectodomain of its glycosyl phosphatidylinosital-anchored counterpart that is situated on the luminal cell surface of the loop of Henle. This protein may act as a constitutive inhibitor of calcium crystallization in renal fluids. Excretion of this protein in urine may provide defense against urinary tract infections caused by uropathogenic bacteria. Defects in this gene are associated with the renal disorders medullary cystic kidney disease-2 (MCKD2), glomerulocystic kidney disease with hyperuricemia and isosthenuria (GCKDHI), and familial juvenile hyperuricemic nephropathy (FJHN). Alternative splicing of this gene results in multiple transcript variants. [provided by RefSeq, Jul 2013] (NCBI Entrez Gene Database, 7369)
Link: http://www.ncbi.nlm.nih.gov/gene/7369
Set type: interacting protein
Association: protein-protein associations from low-throughput or high-throughput protein-protein interaction data
Measurement: association by data aggregation

Genes (2):
- LTA (lymphotoxin alpha)
- MMP8 (matrix metallopeptidase 8)
